Diceros bicornis: curated Gene Ontology annotations
Source: UniProt-GOA
Evidence codes: ISS sequence or structural similarity

melanosome organization (biological process, GO:0032438)
- APOE (Apolipoprotein E): involved in, ISS

necroptotic signaling pathway (biological process, GO:0097527)
- Q2LAH3 (Tumor necrosis factor): involved in, ISS

extracellular exosome (cellular component, GO:0070062)
- APOE: located in, ISS

extracellular region (cellular component, GO:0005576)
- APOE: located in, ISS

extracellular vesicle (cellular component, GO:1903561)
- APOE: located in, ISS

mitochondrial inner membrane (cellular component, GO:0005743)
- MT-CYB (Cytochrome b): located in, ISS

multivesicular body, internal vesicle (cellular component, GO:0097487)
- APOE: located in, ISS

plasma membrane (cellular component, GO:0005886)
- HFE (Hereditary hemochromatosis protein homolog): located in, ISS
